MP_ABSENT_SPONGIOTROPHOBLAST_LAYER
Mus musculus, MSigDB 2026.2.Mm, Mammalian Phenotype Ontology

absence of the middle layer of the placenta between the outermost giant cells and the innermost labyrinth layer; it has a structural role and also produces several layer-specific secreted factors

Exact source: MP:0012100

Members (5):
Ascl2 Esrrb Foxd3 Naa10 Socs3
